Organism: Homo sapiens
Source: GenCC gene-disease validity submissions

Genes (1):
- GNB3 (G protein subunit beta 3): limited (unknown, Labcorp Genetics (formerly Invitae)) PMID:27063057 PMID:27281386; limited (autosomal recessive, Laboratory for Molecular Medicine); limited (autosomal recessive, G2P) PMID:27063057; strong (autosomal recessive, PanelApp Australia) PMID:17065478 PMID:27063057

Disease: congenital stationary night blindness 1H
Identifier: MONDO:0014872
